Phenotype: increased miniature excitatory postsynaptic current amplitude
Species: Mus musculus
Database: Mouse Genome Informatics, Mammalian Phenotype annotations of single-gene genotypes
Description: increase in the size (height or maximum displacement) of the miniature excitatory postsynaptic current wave
Identifier: MP:0014373
Synonyms: elevated miniature excitatory post-synaptic current amplitude; increased mEPSC amplitude
Parent terms: is a abnormal miniature excitatory postsynaptic current amplitude

Genes whose perturbation gives this phenotype (9):
- Atad1 (ATPase family, AAA domain containing 1): Atad1<tm1.1Vdaw>/Atad1<tm1.1Vdaw> PMID:21496646
- Syngap1 (synaptic Ras GTPase activating protein 1 homolog (rat)): Syngap1<tm1.1Mabk>/Syngap1<tm1.1Mabk> PMID:15470153
- Cd44 (CD44 antigen): Cd44<tm1Mak>/Cd44<tm1Mak> PMID:17923692
- Ank2 (ankyrin 2, brain): Ank2<em1Bnt>/Ank2<em1Bnt> PMID:31285321
- Fmr1 (fragile X messenger ribonucleoprotein 1): Fmr1<tm1.1Ics>/Fmr1<tm1.1Ics> PMID:33692361
- Eif4ebp2 (eukaryotic translation initiation factor 4E binding protein 2): Eif4ebp2<tm1Klan>/Eif4ebp2<tm1Klan> PMID:23172145
- Chmp4c (charged multivesicular body protein 4C): Chmp4c<tm1a(EUCOMM)Wtsi>/Chmp4c<tm1a(EUCOMM)Wtsi> PMID:39369944
- Klhl17 (kelch-like 17): Klhl17<em1Yph>/Klhl17<+> PMID:33256713
- Cacng2 (calcium channel, voltage-dependent, gamma subunit 2): Cacng2<tm1.1Suto>/Cacng2<tm1.1Suto> PMID:20547132
